Transcription factor: THAP1 (THAP domain containing 1)
Species: Homo sapiens
Database: ChEA3 tissue library, other lower GI
Content: genes co-expressed with the factor in samples of this tissue

Co-expressed genes (300):
MBLAC2, PPP6C, TEX30, UBLCP1, MBIP, UBE2K, OSTCP1, PCGF6, RP11-255H23.5, RLIG1, ZBTB6, RP11-242D8.2, RP11-110I1.5, PCNP, RP3-468K18.6, AC069282.6, RIMOC1, RP13-210D15.8, C1D, RP11-326C3.16, RP11-258C19.4, VN1R83P, AC008746.5, RP11-397J20.1, RP11-603J24.9,
MZT1, EIF1AX, DPY19L2P4, BTF3L4, NXT2, ARFIP1, TXNDC9, PSMD12, BMS1P16, MSANTD4, BBS10, CTD-2623N2.3, SMIM17, VBP1, DCD, MTATP6P26, SIKE1, TRMT13, FOXD4L5, RP11-724O16.1, RP11-585F1.6, RP11-562I5.2, FGF8, RNFT1, RP1-7G5.5,
RP11-517P14.7, VPS26A, TIPRL, TRIM60P18, BCAS2, VN1R81P, INTS13, RP11-390G14.1, UFM1, ZNF230, IMPG1, LRRC39, FCF1P2, SGPP1, SAR1A, TAF13, ATG4C, CALM2P2, XRCC4, RP11-458F8.1, PATE2, TRUB1, RP11-562I5.1, TGDS, RP11-686D22.3,
NIPSNAP3B, MIX23, RPL31P52, PAIP1P1, AC087350.1, CTD-2062F14.2, CATSPERE, RP4-800G7.3, TSLIG3B, UBE2V2, SPATA9, CTD-2561J22.2, ELOCP19, SPTSSA, CDADC1, ARL13A, OCLM, TMEM167B, MCTS2, MTND5P28, ZNF726, RP11-30L15.4, ARL14EP, RP4-635E18.9, MSTN,
SNRPGP14, ATF1, TRA2A, RP11-478C6.6, RP11-611L7.2, TMEM263, IER3IP1, MT-ATP8, DENR, OR10AE1P, RBM45, AC008914.1, PJVK, EMC2, ZNF391, RP11-463D19.2, UBE2D1, DPM1, TAS2R10, GTF2E1, RAB6C, C2orf66, JRKL, FGFR1OP2, DIMT1,
RFXAP, COPS2, ZNF449, SNRNP48, ARL6, ERVFRD-3, SLC25A36P1, GOLT1B, KIAA1586, LYSMD3, PTGES3, ZNF878, SLC68A2P, PMS1, POLR2KP1, RANP4, C1GALT1C1, CTD-3105H18.4, CTD-2124B8.2, ELOVL4, NUDT11, CTD-2542C24.14, GLMN, KLRF1, RBM7,
CTC-493P15.2, GOPC, RAD23B, MATN3, SUMO1, RP1-39G22.4, VCPKMT, RP11-410L14.1, ERICH6B, NOXRED1, ZC2HC1A, RAB5A, YWHAZP4, MOB4, RNF146, RP3-418A9.3, STAM2, RP11-365F18.6, RP3-382I10.7, GOLGA8CP, AL138706.1, RP11-295H24.3, ZFP69, BNIP3P17, CTA-246H3.11,
SEC63, GTF2A1, AC079753.4, MTND6P21, EIF4EP1, SPCS3, THAP10, HNRNPA3P12, RP11-349G13.3, ZNF502, ERGIC2, AL109927.1, RP11-210N13.1, NECAB1, LZTFL1, FAM76B, ZNF781, AC073415.2, AZI2, AC011290.5, UBE2E1, PDC, DORIP1, MAGOH2P, ZFP2,
MED21, RIOK2, TMEM267, SEPTIN14, C5orf24, TMEM167A, CTAGE7P, CTC-471J1.10, KBTBD7, AC005776.1, ZNF92, C10orf88, SPDYA, TUBE1, IGIP, PHF6, RP11-1365D11.1, HDHD2, RWDD4, RSL24D1P11, SMIM30, MYBL1, SPATA2P1, GTF2H2C_2, TRMT61B,
CDC37L1, SCOC, SNRPGP15, RP11-814E24.3, ZFAND6, SUMO2P19, ZHX1, SLC22A16, BBS7, SPATA31H1, ING3, ACTR2, ZNF326, FBXO4, METTL4, ZBTB26, FAM199X, UBE2FP3, GOLGA8J, OOSP1P2, VAMP4, TMX3, SLC10A5, HTR1F, ZNF816-ZNF321P,
SELENOT, PHEX, RP11-728K20.1, JKAMP, RP11-573M3.3, KLHDC1, ZNF354A, SCRN3, VN1R42P, RP11-678L1.1, PRPS1P2, YY2, KCTD8, SCML2P2, LTV1, METTL14, RP11-488L18.4, MTND4P23, ZKSCAN8P1, SYPL1, PURB, IKZF5, RP11-526D8.11, RAB28, ZNF572,
AC026369.1, CAPZA1, FASTKD3, CCNJ, UFL1, YIPF6, SOCS4, RRM2B, PAX6, MTND4LP13, NUDT10, RP11-454L9.2, PCDHB4, RUMY2, C4orf46, ZNF670, JAZF1, OTUD6B, FAM217B, MAK16, POLR3F, DCAF17, DUX4, RP11-346E8.1, TIGD7
